mitochondrial trifunctional protein deficiency
Drosophila melanogaster, Alliance of Genome Resources disease annotations

A lipid metabolism disorder characterized by abnormal fatty acid oxidation resulting a wide range of clinical manifestations from several neonatal symptoms including cardiomyopathy, hypoglycemia, metabolic acidosis, skeletal myopathy and neuropathy, liver disease and death to a more mild phenotype including peripheral polyneuropathy, episodic rhabdomyolysis and pigmentary retinopathy.

Identifier: DOID:0111277
Synonyms: MTPD; TFPD; TFP deficiency; trifunctional protein deficiency
Parent terms: is a autosomal recessive disease; is a lipid metabolism disorder
Child terms with annotated genes: mitochondrial trifunctional protein deficiency 2 (1); mitochondrial trifunctional protein deficiency 1 (1)

Associated genes (1):
- Mtpbeta (Mitochondrial trifunctional protein beta subunit): implicated, CEC (P{KK109341}unspecified) PMID:30953623; CEC (P{TRiP.HMS01017}unspecified) PMID:30953623

Further genes annotated to more specific terms (1):
- Mtpalpha (Mitochondrial trifunctional protein alpha subunit)
